Drugs and their targets in the Therapeutic Target Database (DSigDB)
Organism: Homo sapiens
Each line gives the genes, then the name.

inhibitor of FNTA, CH17-360D5.1, FNTB -> PB-80
inhibitor of FNTA, CH17-360D5.1, FNTB -> CHEMBL217423
inhibitor of FNTA, CH17-360D5.1, FNTB -> CHEMBL297520
inhibitor of FNTA, CH17-360D5.1, FNTB -> FARNESYL
inhibitor of FNTA, CH17-360D5.1, FNTB -> Chaetomellic acid A
inhibitor of FNTA, CH17-360D5.1, FNTB -> CHEMBL103575
inhibitor of FNTA, CH17-360D5.1, FNTB -> ACTINOPLANIC ACID A
inhibitor of FNTA, CH17-360D5.1, FNTB -> 253863-00-2
inhibitor of FNTA, CH17-360D5.1, FNTB -> CHEMBL48866
inhibitor of FNTA, CH17-360D5.1, FNTB -> PB-27
inhibitor of FNTA, CH17-360D5.1, FNTB -> L-731735
inhibitor of FNTA, CH17-360D5.1, FNTB -> ABT-839
inhibitor of FNTA, CH17-360D5.1, FNTB -> BMS-404683
inhibitor of FNTA, CH17-360D5.1, FNTB -> manumycin
inhibitor of FNTA, CH17-360D5.1, FNTB -> SCH-44342
inhibitor of FNTA, CH17-360D5.1, FNTB -> PB-81
inhibitor of FNTA, CH17-360D5.1, FNTB -> CLAVARINONE
inhibitor of FNTA, CH17-360D5.1, FNTB -> HFPA
inhibitor of FNTB -> CYLINDROL A
inhibitor of FNTB -> CHEMBL103134
inhibitor of FNTB -> CHEMBL99645
inhibitor of FNTB -> A-313326
inhibitor of FNTB -> PREUSSOMERIN
inhibitor of FNTB -> Fusidienol
inhibitor of FNTB -> ARTEMINOLIDE
inhibitor of FNTB -> CHEMBL87258
inhibitor of FNTB -> CHEMBL360330
inhibitor of FOLH1 -> CHEMBL58232
inhibitor of FOLH1 -> CHEMBL292562
inhibitor of FOLH1 -> 4-(2-CARBOXY-5-MERCAPTO-PENTYL)-BENZOIC ACID
inhibitor of FOLH1 -> 5-Mercapto-pentanoic acid
inhibitor of FOLH1 -> 3-(2-carboxy-3-phosphonopropyl)benzoic acid
inhibitor of FOLH1 -> CHEMBL63454
inhibitor of FOLH1 -> 2-(3-carboxybenzyl)succinic acid
inhibitor of FOLH1 -> AGN-PC-00EP4H
inhibitor of FOLH1 -> Thiol-Based Inhibitor, 7b
inhibitor of FOLH1 -> CHEMBL61067
inhibitor of FOLH1 -> Pentanedioic acid, 2-(3-mercaptopropyl)-
inhibitor of FOLH1 -> 2-(phosphonomethyl)pentanedioic acid
inhibitor of FOLH1 -> 2-Mercapto-pentanedioic acid
